Organism: Homo sapiens
Source: Harmonizome dataset HMDB Metabolites of Enzymes
Set type: metabolite
Association: protein-metabolite associations by manual literature curation
Measurement: association by literature curation

Genes (34):
- APOA1 (apolipoprotein A1)
- APOA4 (apolipoprotein A4)
- APOA5 (apolipoprotein A5)
- APOB (apolipoprotein B)
- APOC3 (apolipoprotein C3)
- APOE (apolipoprotein E)
- CD36 (CD36 molecule (CD36 blood group))
- CEL (carboxyl ester lipase)
- CES1 (carboxylesterase 1)
- CETP (cholesteryl ester transfer protein)
- CPT1A (carnitine palmitoyltransferase 1A)
- CPT1B (carnitine palmitoyltransferase 1B)
- CPT2 (carnitine palmitoyltransferase 2)
- DGAT1 (diacylglycerol O-acyltransferase 1)
- DGAT2 (diacylglycerol O-acyltransferase 2)
- LIPA (lipase A, lysosomal acid type)
- LIPC (lipase C, hepatic type)
- LIPE (lipase E, hormone sensitive type)
- LIPF (lipase F, gastric type)
- LIPG (lipase G, endothelial type)
- LPL (lipoprotein lipase)
- MGLL (monoglyceride lipase)
- MOGAT1 (monoacylglycerol O-acyltransferase 1)
- MOGAT2 (monoacylglycerol O-acyltransferase 2)
- MOGAT3 (monoacylglycerol O-acyltransferase 3)
- MTTP (microsomal triglyceride transfer protein)
- P4HB (prolyl 4-hydroxylase subunit beta)
- PLB1 (phospholipase B1)
- PNLIP (pancreatic lipase)
- PNLIPRP1 (pancreatic lipase related protein 1)
- PNLIPRP2 (pancreatic lipase related protein 2 (gene/pseudogene))
- PNPLA3 (patatin like domain 3, 1-acylglycerol-3-phosphate O-acyltransferase)
- PNPLA4 (patatin like domain 4, phospholipase and triacylglycerol lipase)
- SLC27A1 (solute carrier family 27 member 1)

Set: TG(24:1(15Z)/20:3n6/20:4(8Z,11Z,14Z,17Z))
Link: http://www.hmdb.ca/metabolites/HMDB52216
